GO term: metal ion transmembrane transporter activity
Species: Danio rerio
Database: Gene Ontology annotations
Description: Enables the transfer of metal ions from one side of a membrane to the other.
Identifier: GO:0046873
Parent terms: is a monoatomic cation transmembrane transporter activity
Child terms with annotated genes: potassium ion transmembrane transporter activity (143); sodium ion transmembrane transporter activity (96); calcium ion transmembrane transporter activity (100); magnesium ion transmembrane transporter activity (7); transition metal ion transmembrane transporter activity (29); metal cation:monoatomic cation antiporter activity (20)
Aspect: molecular function
Further genes annotated only to more specific terms: 326
Evidence codes: IEA electronic annotation

Genes annotated directly: enables, IEA (13):
slc39a7, slc39a8, slc39a1, slc39a13, slc39a9, slc39a10, slc39a3, slc39a14, slc39a4, slc39a11, slc11a2, slc39a5, slc39a6
